# Human immunodeficiency virus 1 Envelope transmembrane domain (gene: env)

Organism: Homo sapiens
Source: Enrichr library Virus-Host PPI P-HIPSTer 2020
Set type: human proteins that interact, or are predicted to interact, with a virus or viral protein
Resource: http://phipster.org/

Genes (46):
- APP (amyloid beta precursor protein)
- ATM (ATM serine/threonine kinase)
- ATP1B1 (ATPase Na+/K+ transporting subunit beta 1)
- B2M (beta-2-microglobulin)
- BAG1 (BAG cochaperone 1)
- BAG3 (BAG cochaperone 3)
- BRCA1 (BRCA1 DNA repair associated)
- CD4 (CD4 molecule)
- CDK2 (cyclin dependent kinase 2)
- CHRFAM7A (CHRNA7 (exons 5-10) and FAM7A (exons A-E) fusion)
- CHRNA1 (cholinergic receptor nicotinic alpha 1 subunit)
- CHRNA10 (cholinergic receptor nicotinic alpha 10 subunit)
- CHRNA2 (cholinergic receptor nicotinic alpha 2 subunit)
- CHRNA3 (cholinergic receptor nicotinic alpha 3 subunit)
- CHRNA5 (cholinergic receptor nicotinic alpha 5 subunit)
- CHRNA7 (cholinergic receptor nicotinic alpha 7 subunit)
- CHRNA9 (cholinergic receptor nicotinic alpha 9 subunit)
- CTNNB1 (catenin beta 1)
- EP300 (EP300 lysine acetyltransferase)
- ESR1 (estrogen receptor 1)
- EZR (ezrin)
- FN1 (fibronectin 1)
- GABRB3 (gamma-aminobutyric acid type A receptor subunit beta3)
- GRB2 (growth factor receptor bound protein 2)
- HNRNPU (heterogeneous nuclear ribonucleoprotein U)
- HSPA4 (heat shock protein family A (Hsp70) member 4)
- ILK (integrin linked kinase)
- MSN (moesin)
- NOTCH1 (notch receptor 1)
- NPM1 (nucleophosmin 1)
- RAD23B (RAD23 nucleotide excision repair protein B)
- SFN (stratifin)
- SPTBN1 (spectrin beta, non-erythrocytic 1)
- SQSTM1 (sequestosome 1)
- SRC (SRC proto-oncogene, non-receptor tyrosine kinase)
- STAT1 (signal transducer and activator of transcription 1)
- STAT3 (signal transducer and activator of transcription 3)
- SUMO2 (small ubiquitin like modifier 2)
- UBC (ubiquitin C)
- UBD (ubiquitin like modifier D)
- YWHAB (tyrosine 3-monooxygenase/tryptophan 5-monooxygenase activation protein beta)
- YWHAE (tyrosine 3-monooxygenase/tryptophan 5-monooxygenase activation protein epsilon)
- YWHAG (tyrosine 3-monooxygenase/tryptophan 5-monooxygenase activation protein gamma)
- YWHAH (tyrosine 3-monooxygenase/tryptophan 5-monooxygenase activation protein eta)
- YWHAQ (tyrosine 3-monooxygenase/tryptophan 5-monooxygenase activation protein theta)
- YWHAZ (tyrosine 3-monooxygenase/tryptophan 5-monooxygenase activation protein zeta)
